Organism: Homo sapiens
Source: Enrichr library GlyGen Glycosylated Proteins 2022
Set type: proteins carrying a glycan
Resource: https://www.glygen.org/

Genes (78):
COL6A2, THBS1, SERPINA3, CD63, GGTLC2, UMOD, DSG2, MRC1, HP, M6PR, HPX, BTN1A1, PIGR, PLXNB2, THBS3, ALCAM, SLC3A2, OLFML3, ITGB6, FMOD, FBN1, CSN1S1, LAMP1, PSAP, SORL1,
CALU, PTGFRN, PIP, LTF, ITGA1, CHRDL2, ADGRE5, AZGP1, GGT1, PROM2, SPARC, BGN, LGALS3BP, INSR, SIRPA, CD44, LAMP2, LAMA5, LNPEP, WFDC2, LAMB1, LAMC1, ENTPD2, ERBB2, LUM,
MGMT, GGTLC1, ITGA6, PTGDS, CLN5, SLC39A6, PRELP, SIRPB1, ITGB1, PTPRC, TNFRSF11B, BST2, MUC6, MFAP4, LPL, IGF2R, TNC, TUBE1, TIMP1, SORT1, EPCAM, CD24, ITGA2, CD68, LRG1,
TFRC, FN1, CLU

Gene set: G96577RX
